Organism: Saccharomyces cerevisiae S288C
Source: Gene Ontology annotations
Aspect: molecular function
Evidence codes: EXP inferred from experiment; IEA electronic annotation

Genes annotated directly (2):
- ALD2: enables, EXP PMID:10407263; EXP PMID:12586697; IEA
- ALD3: enables, EXP PMID:10407263; EXP PMID:12586697; IEA

GO term: 3-aminopropanal dehydrogenase (NAD+) activity
Catalysis of the reaction: 3-aminopropanal + H2O + NAD+ = beta-alanine + 2 H+ + NADH.
Identifier: GO:0102244
Parent terms: is a aldehyde dehydrogenase (NAD+) activity
